Organism: Schizosaccharomyces pombe
Source: PomBase single-locus phenotype annotations

Genes whose perturbation gives this phenotype (5):
- rho1 (Rho family GTPase Rho1): rho1+ (wild_type, Overexpression, Substance quantification) PMID:8887550
- bgs1 (primary septum and spore wall linear 1,3-beta-glucan synthase catalytic subunit Bgs1): cps1-12 (unknown, Not assayed or wild type, Enzyme assay data) PMID:9401022
- yam8 (plasma membrane stretch-activated calcium ion channel Yam8): yam8delta (deletion, Enzyme assay data) PMID:11016847; ehs1-1 (amino_acid_mutation, Not assayed or wild type, Enzyme assay data) PMID:11016847
- pck1 (protein kinase C (PKC)-like Pck1): pck1+ (wild_type, Overexpression, Substance quantification) PMID:10504305
- pck2 (protein kinase C Pck2): pck2+ (wild_type, Overexpression, Substance quantification) PMID:10504305

Further genes annotated to more specific terms (1):
- exg2 (glucan glucosidase exg2)

Phenotype: normal galactomannan level
A cell phenotype observed in the vegetative growth phase of the life cycle in which the amount of galactomannan measured in a cell is normal (i.e. indistinguishable from wild type).
Identifier: FYPO:0001079
Synonyms: normal cellular galactomannan level; normal galactomannan level during vegetative growth
Parent terms: is a normal polysaccharide level
Child terms with annotated genes: normal cell wall galactomannan level (1)
